Set: Juxtaglomerular Cells
Species: Homo sapiens
Database: Enrichr library PanglaoDB Augmented 2021
Set type: marker genes of a cell type
Resource: https://panglaodb.se/

Genes (103):
- FMOD (fibromodulin)
- AQP1 (aquaporin 1 (Colton blood group))
- COL16A1 (collagen type XVI alpha 1 chain)
- NYNRIN (NYN domain and retroviral integrase containing)
- TIMP3 (TIMP metallopeptidase inhibitor 3)
- CPXM2 (carboxypeptidase X, M14 family member 2)
- HSPB6 (heat shock protein family B (small) member 6)
- PDGFRB (platelet derived growth factor receptor beta)
- WNT2 (Wnt family member 2)
- COL6A3 (collagen type VI alpha 3 chain)
- EFS (embryonal Fyn-associated substrate)
- CD248 (CD248 molecule)
- SYNPO2 (synaptopodin 2)
- RBPMS (RNA binding protein, mRNA processing factor)
- TAGLN (transgelin)
- OLFML3 (olfactomedin like 3)
- COL4A2 (collagen type IV alpha 2 chain)
- SLIT3 (slit guidance ligand 3)
- THBS2 (thrombospondin 2)
- TGFB1I1 (transforming growth factor beta 1 induced transcript 1)
- COL1A1 (collagen type I alpha 1 chain)
- C1R (complement C1r)
- C1QTNF5 (C1q and TNF related 5)
- FNDC1 (fibronectin type III domain containing 1)
- LAMB2 (laminin subunit beta 2)
- SULF1 (sulfatase 1)
- RARRES2 (retinoic acid receptor responder 2)
- ASPN (asporin)
- TNS1 (tensin 1)
- ELN (elastin)
- ADAM33 (ADAM metallopeptidase domain 33)
- MFAP4 (microfibril associated protein 4)
- FAM114A1 (family with sequence similarity 114 member A1)
- POSTN (periostin)
- FIBIN (fin bud initiation factor homolog)
- MXRA5 (matrix remodeling associated 5)
- REN (renin)
- DES (desmin)
- ACTG2 (actin gamma 2, smooth muscle)
- MGP (matrix Gla protein)
- SVEP1 (sushi, von Willebrand factor type A, EGF and pentraxin domain containing 1)
- CRYAB (crystallin alpha B)
- TH (tyrosine hydroxylase)
- PARVA (parvin alpha)
- SMOC2 (SPARC related modular calcium binding 2)
- TNS2 (tensin 2)
- EFEMP2 (EGF-like fibulin extracellular matrix protein 2)
- TEK (TEK receptor tyrosine kinase)
- ACTA2 (actin alpha 2, smooth muscle)
- DPT (dermatopontin)
- COL12A1 (collagen type XII alpha 1 chain)
- ADAMTS2 (ADAM metallopeptidase with thrombospondin type 1 motif 2)
- TPM1 (tropomyosin 1)
- CNN1 (calponin 1)
- MMP2 (matrix metallopeptidase 2)
- COL15A1 (collagen type XV alpha 1 chain)
- LMOD1 (leiomodin 1)
- COL4A1 (collagen type IV alpha 1 chain)
- CREB3L1 (cAMP responsive element binding protein 3 like 1)
- SLC2A10 (solute carrier family 2 member 10)
- CLEC14A (C-type lectin domain containing 14A)
- PDGFRA (platelet derived growth factor receptor alpha)
- CCL21 (C-C motif chemokine ligand 21)
- PAMR1 (peptidase domain containing associated with muscle regeneration 1)
- MATN2 (matrilin 2)
- ISLR (immunoglobulin superfamily containing leucine rich repeat)
- CXCL12 (C-X-C motif chemokine ligand 12)
- MYLK (myosin light chain kinase)
- TRPV4 (transient receptor potential cation channel subfamily V member 4)
- SOD3 (superoxide dismutase 3)
- SLCO2A1 (solute carrier organic anion transporter family member 2A1)
- LAMA2 (laminin subunit alpha 2)
- GJA5 (gap junction protein alpha 5)
- MYH11 (myosin heavy chain 11)
- CDC42EP5 (CDC42 effector protein 5)
- DCN (decorin)
- MEDAG (mesenteric estrogen dependent adipogenesis)
- ANO1 (anoctamin 1)
- SERPING1 (serpin family G member 1)
- BGN (biglycan)
- PODN (podocan)
- SEMA5A (semaphorin 5A)
- MYOCD (myocardin)
- COL1A2 (collagen type I alpha 2 chain)
- FBLIM1 (filamin binding LIM protein 1)
- IGFBP5 (insulin like growth factor binding protein 5)
- MYL9 (myosin light chain 9)
- MRGPRF (MAS related GPR family member F)
- EDNRA (endothelin receptor type A)
- ANGPTL2 (angiopoietin like 2)
- BDKRB2 (bradykinin receptor B2)
- COL14A1 (collagen type XIV alpha 1 chain)
- RASL12 (RAS like family 12)
- ADGRL4 (adhesion G protein-coupled receptor L4)
- COL3A1 (collagen type III alpha 1 chain)
- FRZB (frizzled related protein)
- SRPX2 (sushi repeat containing protein X-linked 2)
- CDH11 (cadherin 11)
- C1S (complement C1s)
- LUM (lumican)
- IGF2 (insulin like growth factor 2)
- C7 (complement C7)
- CALD1 (caldesmon 1)
